GO term: nucleobase-containing compound transport
Species: Bos taurus
Database: Gene Ontology annotations
Description: The directed movement of nucleobases, nucleosides, nucleotides and nucleic acids, into, out of or within a cell, or between cells, by means of some agent such as a transporter or pore.
Identifier: GO:0015931
Parent terms: is a nitrogen compound transport
Child terms with annotated genes: nucleotide transport (39); nucleotide-sugar transmembrane transport (11); nucleoside transport (8); coenzyme A transport (2); fatty-acyl-CoA transport (1); nucleic acid transport (78)
Aspect: biological process
Evidence codes: IEA electronic annotation

Genes annotated directly (2):
- SLC35D2 (solute carrier family 35 member D2): involved in, IEA
- SLC35E3 (solute carrier family 35 member E3): involved in, IEA

Further genes annotated to more specific terms (138):
- SLC35A1 (solute carrier family 35 member A1)
- LOC615258 (solute carrier family 25 (mitochondrial carrier; phosphate carrier), member 24-like)
- HNRNPA2B1 (heterogeneous nuclear ribonucleoprotein A2/B1)
- SLC35D1 (solute carrier family 35 member D1)
- F1N235
- NUP214 (nucleoporin 214)
- SLC25A36 (solute carrier family 25 member 36)
- SRSF3 (serine and arginine rich splicing factor 3)
- FMR1 (Fragile X messenger ribonucleoprotein 1)
- CALHM2 (calcium homeostasis modulator family member 2)
- NXT2 (nuclear transport factor 2 like export factor 2)
- SLC29A3 (solute carrier family 29 member 3)
- CALHM4 (calcium homeostasis modulator family member 4)
- TOMM20L (translocase of outer mitochondrial membrane 20 like)
- SLC35B4 (solute carrier family 35 member B4)
- CALHM6 (calcium homeostasis modulator family member 6)
- NUP153 (nucleoporin 153)
- NCBP2 (nuclear cap binding protein subunit 2)
- NXT1 (nuclear transport factor 2 like export factor 1)
- ALYREF (Aly/REF export factor)
- SLC25A33 (solute carrier family 25 member 33)
- A0A3Q1ME66
- SLC25A25 (solute carrier family 25 member 25)
- NUP133 (nucleoporin 133)
- SLC33A1 (solute carrier family 33 member 1)
- ENY2 (ENY2 transcription and export complex 2 subunit)
- RBM15B (RNA binding motif protein 15B)
- SLC35A5 (solute carrier family 35 member A5)
- SLC25A24 (solute carrier family 25 member 24)
- FYTTD1 (forty-two-three domain containing 1)
- SLC35D3 (solute carrier family 35 member D3)
- YBX1 (Y-box binding protein 1)
- MRPL18 (mitochondrial ribosomal protein L18)
- NUP107 (nucleoporin 107)
- GJB1 (gap junction protein beta 1)
- SIDT2 (SID1 transmembrane family member 2)
- SEM1 (SEM1 26S proteasome subunit)
- NUP93 (nucleoporin 93)
- ABCC6 (ATP binding cassette subfamily C member 6)
- THOC2 (THO complex subunit 2)
- ANKH (ANKH inorganic pyrophosphate transport regulator)
- SLC29A1 (solute carrier family 29 member 1)
- SLC25A42 (solute carrier family 25 member 42)
- SLC25A41 (solute carrier family 25 member 41)
- SLC35H1 (solute carrier family 35 member H1)
- SLC25A31 (solute carrier family 25 member 31)
- SLC19A1 (solute carrier family 19 member 1)
- THOC7 (THO complex subunit 7)
- SLC25A26 (solute carrier family 25 member 26)
- G5E619
- RAN (RAN, member RAS oncogene family)
- SLC25A23 (solute carrier family 25 member 23)
- SARNP (SAP domain containing ribonucleoprotein)
- ABCC11 (ATP binding cassette subfamily C member 11)
- SHOC2 (SHOC2 leucine rich repeat scaffold protein)
- LOC538435 (heterogeneous nuclear ribonucleoproteins A2/B1)
- KPNB1 (karyopherin subunit beta 1)
- LRRC8C (leucine rich repeat containing 8 VRAC subunit C)
- NXF3 (nuclear RNA export factor 3)
- XPO5 (exportin 5)
- RBM33 (RNA binding motif protein 33)
- LOC132344734 (nuclear RNA export factor 3-like)
- SLC25A32 (solute carrier family 25 member 32)
- NUP35 (nucleoporin 35)
- SLC28A3 (solute carrier family 28 member 3)
- NUP160 (nucleoporin 160)
- A0A3Q1N2B6
- P2RX7 (purinergic receptor P2X 7)
- ZC3H11D (zinc finger CCCH-type containing 11D)
- ABCC5 (ATP binding cassette subfamily C member 5)
- FXR2 (FMR1 autosomal homolog 2)
- LRRC8B (leucine rich repeat containing 8 VRAC subunit B)
- ABCC1 (ATP binding cassette subfamily C member 1)
- PNPT1 (polyribonucleotide nucleotidyltransferase 1)
- NXF1 (nuclear RNA export factor 1)
- GJA1 (gap junction protein alpha 1)
- PABPN1 (poly(A) binding protein nuclear 1)
- RAE1 (ribonucleic acid export 1)
- SLC35A2 (solute carrier family 35 member A2)
- SLC29A4 (solute carrier family 29 member 4)
- THOC1 (THO complex subunit 1)
- TOMM20 (translocase of outer mitochondrial membrane 20)
- SNUPN (snurportin 1)
- NUTF2 (nuclear transport factor 2)
- SLC28A1 (solute carrier family 28 member 1)
- SLC29A2 (solute carrier family 29 member 2)
- SLC35A4 (solute carrier family 35 member A4)
- POM121C (POM121 transmembrane nucleoporin C)
- NUP85 (nucleoporin 85)
- SLBP (stem-loop histone mRNA binding protein)
- LRRC8E (leucine rich repeat containing 8 VRAC subunit E)
- SLC35B3 (solute carrier family 35 member B3)
- NXF2 (nuclear RNA export factor 2)
- PCID2 (PCI domain containing 2)
- CALHM1 (calcium homeostasis modulator 1)
- DDX19A (DEAD-box helicase 19A)
- DDX25 (DEAD-box helicase 25)
- SLC25A5 (solute carrier family 25 member 5)
- NUP62 (nucleoporin 62)
- SLC35A3 (solute carrier family 35 member A3)
- SLC28A2 (solute carrier family 28 member 2)
- ZFP36 (ZFP36 ring finger protein)
- EIF4E (eukaryotic translation initiation factor 4E)
- FXR1 (FMR1 autosomal homolog 1)
- NCBP3 (nuclear cap binding subunit 3)
- SLC25A53 (solute carrier family 25 member 53)
- THOC6 (THO complex subunit 6)
- SLC25A6 (solute carrier family 25 member 6)
- DDX39B (DExD-box helicase 39B)
- NUP155 (nucleoporin 155)
- SLC46A2 (solute carrier family 46 member 2)
- SLC25A4 (solute carrier family 25 member 4)
- TPR (translocated promoter region, nuclear basket protein)
- PHAX (phosphorylated adaptor for RNA export)
- THOC5 (THO complex subunit 5)
- MCM3AP (minichromosome maintenance complex component 3 associated protein)
- KIF5C (kinesin family member 5C)
- LOC615581 (nuclear RNA export factor 3)
- SLC25A16 (solute carrier family 25 member 16)
- THOC3 (THO complex subunit 3)
- CALHM5 (calcium homeostasis modulator family member 5)
- EIF4A3 (eukaryotic translation initiation factor 4A3)
- XPO1 (exportin 1)
- GLE1 (GLE1 RNA export mediator)
- NCBP1 (nuclear cap binding protein subunit 1)
- TST (thiosulfate sulfurtransferase)
- MAGOH (mago homolog, exon junction complex subunit)
- LOC132346044 (GTP-binding nuclear protein Ran-like)
- EPG5 (ectopic P-granules 5 autophagy tethering factor)
- XPOT (exportin for tRNA)
- SLC17A9 (solute carrier family 17 member 9)
- SLC35B1 (solute carrier family 35 member B1)
- NUP98 (nucleoporin 98 and 96 precursor)
- LOC530689 (solute carrier family 25 (mitochondrial carrier; phosphate carrier), member 24-like)
- POLDIP3 (DNA polymerase delta interacting protein 3)
- CALHM3 (calcium homeostasis modulator 3)
- LOC785244 (nuclear RNA export factor 3)
- SLC35C1 (solute carrier family 35 member C1)
